snpc-4 (snRNA-activating protein complex subunit 4 homolog)
Caenorhabditis elegans, TFLink, small- and large-scale evidence

Targets (3156):
aagr-2, aagr-3, aak-2, aakb-2, aakg-1, aakg-4, aakg-5, aars-1, aars-2, aat-3, abce-1, abcf-1, abcf-2, abcf-3, abhd-11.2, abhd-12, abhd-3.1, abhd-3.2, abhd-5.2, abi-1, abtm-1, abts-1, abu-5, acaa-2, acbp-6,
acdh-12, acdh-13, acdh-3, acdh-7, acdh-9, acin-1, acl-1, acl-3, acl-6, acl-7, acl-8, acly-1, acly-2, aco-1, aco-2, acox-1.6, acox-3, acp-7, acr-24, acs-11, acs-12, acs-13, acs-19, acs-2, acs-21,
acs-22, acs-4, acs-7, act-1, act-2, act-3, act-4, acy-1, acy-3, ada-2, adk-1, adm-2, adm-4, adpr-1, adr-1, ads-1, adss-1, aex-1, affl-2, afmd-2, agef-1, agl-1, ags-3, agt-1, agt-2,
aha-1, ahcy-1, ahsa-1, ain-1, aip-1, aipl-1, air-1, air-2, ajm-1, aka-1, akap-1, akap-17A, akir-1, akt-2, aldo-2, alg-1, alg-2, alg-5, algn-10, algn-13, algn-14, algn-5, algn-6, alh-1, alh-12,
alh-6, alh-8, alh-9, allo-1, alx-1, aly-2, ama-1, aman-2, amph-1, amx-3, anat-1, angl-1, ani-1, ani-3, anmt-1, anmt-2, anoh-2, ant-1.1, apa-2, apb-1, apg-1, apm-1, apm-3, apn-1, app-1,
aps-1, aps-2, aps-3, apt-9, aptf-2, aqp-10, aqp-9, arf-1, arf-5, arf-6, ari-1.1, ari-1.4, arid-1, ark-1, arl-8, arle-14, arp-1, arp-11, arrd-13, arrd-14, arrd-18, arrd-19, arrd-22, arv-1, arx-2,
arx-3, arx-4, arx-5, arx-6, arx-7, asah-1, asb-1, asb-2, asd-1, asg-1, asg-2, ash-2, asm-2, asp-19, aspm-1, atad-3, atf-4, atf-6, atf-7, atfs-1, atg-16.1, atg-16.2, atg-18, atg-2, atg-3,
atg-4.1, atg-7, atg-9, atg9, atgp-1, atgp-2, athp-1, athp-3, atln-2, atm-1, atp-1, atp-2, atp-3, atp-4, atp-5, attf-2, attf-3, attf-6, atx-2, baf-1, bag-1, bath-25, bath-28, bath-29, bath-30,
bath-36, bath-38, bath-40, bath-42, bath-43, bath-44, bath-46, bca-2, bcat-1, bckd-1A, bckd-1B, bcl-7, bcmo-2, bcs-1, bed-1, best-20, best-21, bet-1, bet-2, bir-1, bir-2, bli-4, bli-6, blmp-1, blos-8,
bmk-1, bmy-1, bra-1, bra-2, brc-1, bre-1, bre-2, bre-4, bre-5, bris-1, btb-14, btb-9, btbd-10, btf-1, bub-1, bub-3, bud-31, bus-12, bus-17, C29F9.2, C51G7.1, C51G7.5, cab-1, cacn-1, cah-1,
calf-1, calm-1, calu-2, cap-1, cap-2, capg-1, capg-2, car-1, cars-1, cash-1, casy-1, cav-2, cbd-1, cbl-1, cbn-1, cbp-1, ccar-1, ccch-1, ccch-2, ccch-3, ccch-5, cccp-1, ccdc-149, ccdc-47, ccf-1,
ccg-1, cchl-1, ccnk-1, ccr-4, cct-1, cct-2, cct-5, cct-6, cct-7, cct-8, ccz-1, cdap-2, cdc-14, cdc-25.1, cdc-37, cdc-48.1, cdc-5L, cdc-6, cdc-7, cdc-73, cdd-2, cdgs-1, cdk-1, cdk-11.1, cdk-11.2,
cdk-12, cdk-2, cdk-4, cdk-5, cdk-7, cdk-8, cdk-9, cdkr-3, cdl-1, cdr-1, cdr-4, cdr-6, cdt-1, cdt-2, cebp-1, cebp-2, cec-1, cec-10, cec-3, cec-5, cec-6, ceclc-5, ced-5, cee-1, ceh-100,
ceh-2, ceh-20, ceh-37, ceh-38, ceh-39, ceh-43, ceh-60, ceh-63, ceh-74, ceh-88, ceh-92, ceh-93, ceh-99, cel-1, CelDi5, cep-1, cept-2, cerk-1, cest-10, cest-13, cest-17, cest-32, cest-34, cest-4, cest-5.1,
cey-1, cey-4, cfim-1, cfim-2, cfp-1, cgh-1, cgp-1, chaf-1, chaf-2, chat-1, chc-1, chch-3, chd-7, chil-24, chin-1, chk-1, chmp-7, chn-1, chpf-1, chs-1, chst-1, chup-1, cic-1, cids-2, cisd-1,
cisd-3.1, cisd-3.2, cJTB-like, cka-1, ckb-1, ckb-4, ckc-1, ckk-1, cku-80, cla-1, clc-2, clec-104, clec-123, clec-126, clec-140, clec-150, clec-169, clec-186, clec-190, clec-194, clec-195, clec-2, clec-218, clec-254, clec-260,
clec-53, clec-57, clec-62, clec-63, clec-8, clec-91, clec-99, clh-5, clic-1, clp-4, clp-7, clpp-1, cls-2, clsp-1, clu-1, cmk-1, cmt-1, cnb-1, cnk-1, cnnm-2, cnnm-3, cnt-1, cnx-1, coa-3, coa-4,
coa-5, coel-1, cogc-2, cogc-4, cogc-6, cogc-8, coh-1, coh-3, coh-4, col-106, col-117, col-12, col-133, col-135, col-137, col-138, col-155, col-157, col-185, col-2, col-38, col-42, col-52, col-63, col-71,
col-72, col-74, col-8, col-93, col-94, com-1, comt-3, copa-1, copb-2, copd-1, cope-1, copg-1, copz-1, coq-1, coq-2, coq-3, coq-5, cor-1, cosa-1, cox-10, cox-14, cox-16, cox-4, cox-5A, cox-5B,
cox-6A, cox-6B, cox-6C, cox-7C, cpar-1, cpb-3, cpf-1, cpf-2, cpg-1, cpg-2, cpg-4, cpi-1, cpin-1, cpn-1, cpn-3, cpna-3, cpna-4, cpr-1, cpr-3, cpr-6, cpsf-1, cpsf-4, cpt-2, cpx-1, cpz-1,
cpz-2, cra-1, crh-1, crh-2, cri-3, crld-1, crml-1, crn-1, crn-7, crt-1, csb-1, csc-1, csn-1, csn-5, csn-6, csnk-1, csr-1, ctc-3, ctf-4, ctf-8, ctg-2, cth-1, ctl-3, ctr-9, cts-1,
ctsa-1.2, ctsa-3.1, cul-2, cul-3, cul-4, cul-5, cup-14, cup-15, cup-2, cup-5, cus-2, cut-5, cutl-23, cwc-15, cyb-1, cyb-2.1, cyb-2.2, cyb-3, cyc-1, cyc-2.1, cyd-1, cye-1, cyk-3, cyk-4, cyk-7,
cyl-1, cyld-1, cyn-1, cyn-10, cyn-11, cyn-13, cyn-15, cyn-3, cyn-4, cyn-7, cyn-8, cyp-13A1, cyp-13A2, cyp-13A5, cyp-13A6, cyp-13A7, cyp-13B1, cyp-14A4, cyp-25A4, cyp-29A2, cyp-31A2, cyp-31A3, cyp-31A5, cyp-33A1, cyp-33C2,
cyp-33C4, cyp-33C6, cyp-33C7, cyp-33C8, cyp-33C9, cyp-33E1, cyp-34A9, cyp-35A2, cyp-37A1, cyp-37B1, cyp-43A1, cytb-5.1, cyy-1, czw-1, daao-1, dab-1, dad-1, daf-1, daf-10, daf-15, daf-16, daf-18, daf-19, daf-22, daf-31,
daf-41, dagl-2, dao-4, dao-5, dars-1, dars-2, daz-1, dbn-1, dbt-1, dcap-1, dcap-2, dcn-1, dcp-66, dcs-1, dct-12, ddb-1, ddi-1, ddo-2, ddp-1, ddx-15, ddx-17, ddx-19, ddx-23, deb-1, denn-4,
deps-1, dgat-2, dgk-2, dgn-3, dgtr-1, dhc-1, dhfr-1, dhhc-1, dhhc-10, dhhc-14, dhhc-4, dhhc-6, dhhc-7, dhhc-9, dhod-1, dhs-1, dhs-11, dhs-18, dhs-2, dhs-25, dhs-8, dhs-9, did-2, dif-1, din-1,
disl-2, dkf-2, dlat-1, dlat-2, dlc-1, dlc-4, dld-1, dli-1, dlk-1, dlst-1, dmd-6, dna-2, dnc-1, dnc-2, dnc-3, dnc-4, dnj-1, dnj-10, dnj-11, dnj-12, dnj-13, dnj-14, dnj-15, dnj-16, dnj-19,
dnj-20, dnj-22, dnj-23, dnj-25, dnj-28, dnj-29, dnj-5, dnj-7, dnj-8, dnj-9, dnsn-1, dog-1, dohh-1, dot-1.1, dpf-3, dpf-5, dph-2, dpm-3, dpy-10, dpy-14, dpy-18, dpy-20, dpy-22, dpy-23, dpy-26,
dpy-27, dpy-28, dpy-30, dpy-4, dpyd-1, drap-1, drd-1, dre-1, drh-1, droe-4, drp-1, drr-1, drr-2, dsb-1, dsb-2, dscc-1, dsh-2, duo-1, duo-3, dus-2, duxl-1, dvc-1, dxbp-1, dyci-1, dyf-13,
dyf-2, dyf-3, dyf-5, dyn-1, eaf-1, ears-2, eas-1, eat-16, eat-6, ebp-2, ech-2, ech-4, ech-5, ect-2, edc-4, edg-1, eea-1, eef-1A.1, eef-1B.1, eef-1B.2, eef-1G, eef-2, eel-1, efk-1, efl-1,
efr-3, eftu-2, egg-1, egg-2, egg-4, egg-5, egg-6, egl-23, egl-27, egl-30, egl-4, egl-44, egl-45, egli-1, ego-1, ego-2, egrh-2, ehbp-1, ehs-1, eif-1, eif-1.A, eif-2A, eif-2Bbeta, eif-2Bdelta, eif-2Bepsilon,
eif-2beta, eif-2Bgamma, eif-2D, eif-2gamma, eif-3.B, eif-3.C, eif-3.D, eif-3.E, eif-3.G, eif-3.H, eif-3.I, eif-3.J, eif-6, ekl-1, ekl-4, ekl-5, ekl-6, ekl-7, elb-1, ell-1, elli-1, elo-1, elo-2, elo-6, elpc-1,
elpc-2, elt-2, emb-1, emb-27, emb-30, emb-4, emb-5, emc-1, emc-6, emr-1, emre-1, endu-1, enpl-1, ent-1, ent-4, ent-6, enu-3.1, enu-3.3, eor-1, eor-2, epc-1, epg-4, epg-5, epg-6, epg-7,
epg-8, epg-9, epn-1, eps-8, ept-1, erfa-1, erfa-3, ergi-3, erh-1, eri-3, eri-5, erm-1, ero-1, erp-44.1, ethe-1, etr-1, ets-4, ets-6, evl-14, evl-18, exo-3, exoc-7, exoc-8, exos-2, exos-3,
exos-4.1, exos-8, exos-9, faah-3, fah-1, fahd-1, fan-1, far-4, farl-11, fars-1, fars-3, fat-3, fau-1, fbp-1, fbxa-106, fbxa-11, fbxa-126, fbxa-13, fbxa-134, fbxa-145, fbxa-153, fbxa-167, fbxa-176, fbxa-189, fbxa-190,
fbxa-206, fbxa-215, fbxa-219, fbxa-3, fbxa-31, fbxa-35, fbxa-37, fbxa-4, fbxa-54, fbxa-55, fbxa-60, fbxa-65, fbxa-66, fbxa-67, fbxa-71, fbxa-72, fbxa-79, fbxa-90, fbxa-99, fbxb-58, fbxb-7, fbxb-72, fbxb-85, fbxb-88, fbxc-19,
fbxc-23, fbxc-33, fbxc-44, fbxc-50, fcd-2, fce-2, fcho-1, fem-1, fem-2, fem-3, fib-1, fic-1, figl-1, fil-1, fip-1, fipp-1, fipr-17, fipr-27, fitm-2, fkb-1, fkb-2, fkb-6, fkb-7, FKBP-2, fkh-7,
fkh-8, flap-1, flcn-1, fld-1, flh-1, fli-1, flp-23, fmi-1, fnta-1, fntb-1, fox-1, fre-1, frg-1, frl-1, frm-10, frm-2, frm-3, frm-4, frpr-14, ftn-1, ftt-2, fubl-1, fubl-2, fubl-3, fum-1,
fust-1, fut-2, fzo-1, fzy-1, gad-1, gad-3, gap-3, gas-1, gasr-8, gba-4, gbas-1, gbb-1, gbh-2, gcc-1, gck-1, gcl-1, gcn-1, gcn-2, gcna-1, gcsh-2, gcst-1, gcy-11, gcy-25, gcy-28, gcy-33,
gcy-35, gei-14, gei-6, gei-8, gen-1, gex-2, gex-3, gfat-1, gfat-2, gfi-1, gfi-3, gfl-1, gfm-1, ggtb-1, gid-8, git-1, glb-34, glc-1, gld-3, gldc-1, glf-1, glh-2, glit-1, gln-3, gln-5,
gln-6, glna-1, glo-4, glp-4, glr-6, glr-7, glrx-10, gly-10, gly-12, gly-13, gly-5, gly-6, gly-7, gly-9, gmeb-1, gmn-1, gmps-1, gna-1, gob-1, gon-14, gon-4, got-2.2, gpa-1, gpa-7, gpa-9,
gpap-1, gpb-1, gpb-2, gpc-2, gpd-1, gpd-2, gpd-4, gpi-1, gpr-1, gpr-2, gpx-2, gras-1, grk-1, grk-2, grld-1, grp-1, gsa-1, gskl-2, gsp-2, gsr-1, gss-1, gst-13, gst-20, gst-22, gst-27,
gst-28, gst-29, gst-30, gst-32, gst-33, gst-42, gst-43, gst-7, gst-9, gstk-1, gsy-1, gtbp-1, gtf-2E2, gtl-1, gtsf-1, gut-2, gyf-1, gyg-2, hacd-1, hach-1, haf-2, haf-3, haf-6, haf-8, haf-9,
hal-3, har-1, hars-1, hasp-1, hat-1, hcf-1, hcp-1, hcp-3, hcp-4, hcp-6, hda-1, hda-11, hda-6, hecd-1, hecw-1, hel-1, heri-1, hex-3, hgap-1, hgap-2, hgo-1, hgrs-1, hhat-1, hhat-2, hid-1,
hif-1, hil-1, hil-2, hil-4, hil-5, him-10, him-17, him-19, him-3, him-5, hinf-1, hint-3, hip-1, hira-1, his-1, his-2, his-24, his-3, his-35, his-4, his-41, his-48, his-74, hlh-11, hlh-30,
hlh-31, hlh-32, hmg-1.1, hmg-11, hmg-12, hmg-20, hmg-4, hmg-6, hmgs-1, hmit-1.1, hmit-1.3, hmp-1, hop-1, hpa-1, hphd-1, hpk-1, hpo-10, hpo-11, hpo-12, hpo-13, hpo-15, hpo-18, hpo-29, hpo-34, hpo-35,
hpo-36, hpo-40, hpo-8, hpo-9, hpr-17, hpr-9, hrg-1, hrpa-1, hrpf-1, hrpf-2, hrpk-1, hrpl-1, hrpr-1, hrpu-1, hrpu-2, hsb-1, hsd-2, hsp-1, hsp-110, hsp-12.6, hsp-16.1, hsp-16.2, hsp-3, hsp-4, hsp-6,
hsp-60, hsp-70, hsp-90, hsr-9, hst-1, hst-2, hst-6, htp-1, htp-2, htz-1, hum-2, hut-1, hxk-2, hxk-3, hyl-2, hyls-1, iars-1, icd-1, icd-2, icl-1, icln-1, icmt-1, icp-1, ida-1, idh-1,
idh-2, idha-1, idhb-1, idhg-1, ifbp-1, ifd-2, ife-2, ife-3, ife-4, ifet-1, iff-1, iff-2, iffb-1, ifg-1, ifo-1, ift-43, ift-81, ify-1, ikke-1, ilcr-1, ile-1, ile-2, ilkp-1, ima-1, ima-2,
ima-3, imb-1, imb-2, imb-3, immp-1, immt-1, imp-1, imp-2, impt-1, inf-1, ing-3, ins-12, ins-34, ins-37, ins-39, ints-1, ints-11, ints-2, ints-3, ints-4, ints-5, ints-6, ints-8, ints-9, inx-12,
inx-15, inx-16, inx-5, inx-7, ipgm-1, ipla-1, ipla-2, ipla-6, ipla-7, ippk-1, ire-1, irg-2, irk-3, irld-24, irld-28, irld-30, irld-4, irld-59, irld-63, irld-67, iscu-1, islo-1, isp-1, istr-1, isw-1,
isy-1, itsn-1, ivd-1, ivns-1, ivph-3, jac-1, jbts-14, jhdm-1, jip-1, jkk-1, jmjc-1, jmjd-1.2, jmjd-3.3, jmjd-4, jph-1, jtr-1, jun-1, kap, kap-1, kars-1, kbp-1, kbp-3, kbp-4, kbp-5, kbrl-1,
kcc-2, kdin-1, kdp-1, kel-1, kel-3, kgb-1, kin-1, kin-10, kin-14, kin-20, kin-29, kin-3, klc-1, kle-2, klf-1, klo-1, klp-11, klp-15, klp-16, klp-18, klp-19, knl-1, knl-2, knl-3, krr-1,
ksr-2, kup-1, kvs-3, lact-4, lact-9, lag-1, larp-1, larp-5, lars-1, lbp-3, lbp-4, lbp-9, lcmt-1, ldh-1, ldp-1, lea-1, lec-1, lec-12, lec-2, lec-4, lem-2, lem-3, lem-4, lep-2, let-19,
let-23, let-383, let-391, let-49, let-504, let-526, let-60, let-607, let-630, let-70, let-716, let-721, let-858, let-92, let-99, letm-1, lev-9, lex-1, lgc-11, lgc-19, lgc-25, lgc-27, lgc-52, lgc-8, lgg-1,
lgg-2, lgg-3, lid-1, lido-7, lig-1, lig-4, lim-8, lin-13, lin-14, lin-15B, lin-23, lin-25, lin-28, lin-29, lin-3, lin-35, lin-36, lin-38, lin-40, lin-42, lin-45, lin-46, lin-49, lin-5, lin-52,
lin-53, lin-54, lin-59, lin-61, lin-66, lin-7, lin-9, lip-1, lipl-5, lips-13, lips-5, lir-2, lir-3, lis-1, lit-1, lmd-2, lmd-3, lmp-1, lmp-2, lmtr-3, lnp-1, lonp-1, lpd-2, lpd-3, lpd-5,
lpd-6, lpd-7, lpd-9, lpin-1, lr, lrk-1, lron-10, lron-3, lsl-1, lsm-1, lsm-4, lsm-5, lsm-7, lst-4, lst-5, lst-6, lsy-12, lsy-13, lsy-2, ltah-1.1, ltah-1.2, ltd-1, ltrpc2, lys-8, maa-1,
mab-10, maco-1, madf-11, madf-2, madf-8, madf-9, maea-1, mafr-1, mage-1, mai-1, mai-2, mak-2, malt-1, mam-2, mam-6, manf-1, mans-1, mans-3, maoc-1, map-2, maph-1.1, maph-1.2, marb-1, marc-6, mars-1,
mask-1, mat-1, math-33, math-7, mbd-2, mbf-1, mbk-1, mbk-2, mboa-7, mccc-1, mcd-1, mce-1, mcm-10, mcm-2, mcm-3, mcm-4, mcm-5, mcm-6, mcm-7, mcrs-1, mcu-1, mdf-1, mdf-2, mdh-1, mdh-2,
mdl-1, mdt-1.2, mdt-18, mdt-19, mdt-22, mdt-26, mdt-6, mdt-8, mec-6, mef-2, meg-3, mei-1, mei-2, mek-5, mekk-3, mel-26, mel-46, memb-1, memb-2, memi-1, memi-2, memi-3, mep-1, mes-2, mes-6,
mesp-1, met-1, met-2, metl-1, metl-17, metl-2, metl-9, mett-10, mev-1, mex-1, mex-3, mex-5, mex-6, mfap-1, mff-2, mib-1, mics-1, micu-1, mif-1, mif-2, mif-3, mif-4, mig-1, mig-22, mig-23,
mig-38, mig-5, miro-1, mis-12, misc-1, mix-1, miz-1, mlc-5, mlcd-1, mlk-1, mltn-5, mma-1, mmcm-1, mms-19, mnat-1, mnk-1, moa-2, moag-4, mob-1, mob-2, moc-3, mocs-1, mod-5, moe-3, mog-1,
mog-3, mog-4, mog-5, mogs-1, mom-1, mom-2, mop-25.1, mop-25.3, mpc-1, mpc-2, mpdu-1, mpk-2, mppa-1, mppb-1, mpst-1, mpst-3, mpz-3, mpz-5, mrck-1, mre-11, mrg-1, mrp-2, mrp-5, mrpl-1, mrpl-12,
mrpl-15, mrpl-17, mrpl-18, mrpl-19, mrpl-2, mrpl-20, mrpl-23, mrpl-28, mrpl-34, mrpl-35, mrpl-36, mrpl-37, mrpl-39, mrpl-40, mrpl-44, mrpl-45, mrpl-47, mrpl-49, mrpl-55, mrpl-9, mrps-10, mrps-14, mrps-15, mrps-16, mrps-17,
mrps-18B, mrps-21, mrps-23, mrps-24, mrps-28, mrps-31, mrps-34, mrps-35, mrps-6, mrps-7, mrps-9, mrs-2, mrt-2, msh-5, mspn-1, msra-1, mtch-1, mtcu-2, mtm-3, mtm-5, mtr-4, mtss-1, mtx-1, mus-101, mut-15,
mut-16, mut-7, mvb-12, mvk-1, mxl-2, myo-3, myrf-1, myrf-2, mys-1, mys-4, mzt-1, nac-3, nap-1, nape-1, nas-10, nas-29, nasp-1, nasp-2, natb-1, natc-1, nath-10, nbet-1, ncap-1, ncbp-1, ncbp-2,
ncl-1, ncr-1, ncs-2, ncs-5, ndc-80, ndk-1, nduf-2.2, nduf-7, nduf-9, ndx-6, ned-8, nefr-1, nep-21, nex-2, nfi-1, nfm-1, nfx-1, nfya-1, nfyc-1, nhl-2, nhl-3, nhr-1, nhr-104, nhr-108, nhr-112,
nhr-114, nhr-119, nhr-121, nhr-13, nhr-131, nhr-132, nhr-133, nhr-135, nhr-142, nhr-143, nhr-154, nhr-156, nhr-16, nhr-170, nhr-177, nhr-179, nhr-180, nhr-182, nhr-184, nhr-186, nhr-190, nhr-193, nhr-201, nhr-202, nhr-203,
nhr-206, nhr-212, nhr-22, nhr-228, nhr-237, nhr-238, nhr-255, nhr-256, nhr-280, nhr-291, nhr-32, nhr-35, nhr-40, nhr-44, nhr-47, nhr-48, nhr-49, nhr-5, nhr-50, nhr-54, nhr-55, nhr-56, nhr-57, nhr-58, nhr-60,
nhr-65, nhr-66, nhr-69, nhr-71, nhr-8, nhr-80, nhr-84, nhr-85, nhr-86, nhr-88, nhr-97, nhr-99, nhx-5, nid-1, nifk-1, nipa-1, nipi-3, nkat-3, nkb-1, nkb-3, nkcc-1, nlp-26, nlp-4, nlp-40, nlp-62,
nmad-1, nmat-2, nmt-1, noca-1, nog-1, nol-10, nol-14, nol-16, nol-56, nol-58, nol-6, nola-3, nono-1, nop-1, nos-3, npa-1, npp-1, npp-10, npp-12, npp-13, npp-14, npp-15, npp-16, npp-18, npp-19,
npp-2, npp-20, npp-21, npp-22, npp-23, npp-24, npp-25, npp-3, npp-5, npp-6, npp-7, npp-8, npp-9, npr-23, nprt-1, nra-1, nra-2, nra-4, nrd-1, nrde-2, nrde-4, nrf-6, nsf-1, nspa-9, nspc-17,
nspf-1, nstp-10, nstp-2, nstp-4, nstp-6, nstp-8, nsun-1, nsun-5, nsy-1, ntl-11, ntl-2.1, ntl-2.2, ntl-4, nuaf-1, nuaf-3, nubp-1, nucb-1, num-1, nuo-1, nuo-2, nuo-3, nurf-1, nxf-1, nxt-1, nyn-1,
nyn-2, oac-20, oac-5, oac-50, oac-52, oac-56, oac-6, oac-7, oatr-1, oaz-1, ocr-3, ocrl-1, oef-1, oga-1, ogdh-1, ogt-1, oma-1, oma-2, ooc-3, orc-1, orc-3, orc-4, orc-5, osgl-1, osta-3,
ostd-1, ostf-4, otpl-1, otpl-7, otub-1, otub-2, oxy-5, paa-1, pab-1, pab-2, pabp-2, pafo-1, pak-2, pals-17, pals-19, pals-22, pals-24, pals-27, pals-29, pals-30, pals-31, pan-1, panl-3, pap-1, paqr-1,
paqr-2, paqr-3, par-1, par-2, par-3, par-5, parn-1, pars-2, pas-2, pas-3, pas-4, pas-5, pas-6, pas-7, pash-1, pat-6, patr-1, pbrm-1, pbs-1, pbs-2, pbs-3, pbs-4, pbs-7, pcaf-1, pcca-1,
pcf-11, pch-2, pck-1, pck-2, pcm-1, pcmd-1, pcn-1, pcrg-1, pcs-1, pcyt-2.1, pde-12, pde-2, pde-4, pde-6, pdhb-1, pdhk-2, pdi-1, pdi-3, pdi-6, pdl-1, pdp-1, pdr-1, peb-1, pek-1, pelo-1,
pen-2, pept-1, perm-1, perm-3, perm-5, pes-4, pes-5, pes-9, pfas-1, pfd-1, pfd-3, pfd-4, pfd-5, pfd-6, pfkb-1.1, pfkb-1.2, pfn-1, pfs-2, pgal-1, pgam-5, pges-2, pghm-1, pgk-1, pgl-1, pgl-2,
pgl-3, pgp-9, pgph-3, pha-4, phb-1, phb-2, phf-10, phf-14, phf-34, phip-1, phm-2, pho-11, pho-9, pid-3, pid-5, pie-1, pifk-1B, pig-1, piga-1, pigb-1, pigm-1, pign-1, piit-1, pik-1, piki-1,
pin-2, pinn-1, pir-1, pis-1, pisy-1, pitr-1, pix-1, pkc-3, pkd-2, plc-4, pld-1, plin-1, plk-1, plk-2, plk-3, plp-1, plp-2, plpp-1.3, plrg-1, pmk-2, pmk-3, pmp-1, pmp-2, pmp-3, pmp-5,
pmt-1, pmt-2, pnc-1, pnc-2, pnk-1, pnn-1, pola-1, pole-1, pole-4, polh-1, polk-1, polq-1, poml-4, pop-1, popl-7, pos-1, pot-1, ppfr-1, ppfr-2, ppfr-4, ppgn-1, pph-4.1, pph-4.2, pph-5, ppk-1,
ppk-3, ppm-1.A, ppm-1.D, ppm-1.G, ppm-1.H, ppm-2, pptr-1, pptr-2, pqbp-1.1, pqn-16, pqn-20, pqn-21, pqn-27, pqn-35, pqn-39, pqn-41, pqn-42, pqn-51, pqn-53, pqn-59, pqn-70, pqn-71, pqn-79, pqn-80, pqn-87,
pqn-92, praf-3, prcc-1, prde-1, prdh-1, prdx-2, prhg-1, pri-1, pri-2, prk-1, prmt-1, prmt-9, pro-1, pro-3, prp-19, prp-21, prp-31, prp-4, prp-6, prp-8, prpf-4, prx-13, pry-1, psf-1, psf-3,
psr-1, ptl-1, ptp-2, ptp-5.2, ptps-1, ptrn-1, puf-11, puf-12, puf-3, puf-5, puf-6, puf-7, puf-9, pus-1, pvf-1, pxmp-4, pygl-1, pyk-2, pyp-1, pyr-1, qars-1, qns-1, rab-1, rab-11.1, rab-14,
rab-18, rab-3, rab-30, rab-39, rab-5, rab-6.1, rab-6.2, rab-7, rab-8, rack-1, rad-23, rad-50, rad-51, rad-54.B, rad-54.L, rad-54.L2, rae-1, ragc-1, ran-1, ran-3, ran-4, ran-5, rars-1, rbbp-5, rbc-1,
rbc-2, rbd-1, rbf-1, rbg-1, rbg-2, rbg-3, rbm-12, rbm-25, rbm-26, rbm-28, rbm-3.1, rbm-3.2, rbm-39, rbm-42, rbm-5, rbm-7, rbmx-2, rbpl-1, rbr-2, rbx-1, rbx-2, rcor-1, rcs-1, rde-1, rde-10,
rde-12, rde-2, rde-3, rde-4, rde-8, rec-8, reps-1, rer-1, ret-1, rfc-1, rfc-2, rfc-3, rfc-4, rfl-1, rfp-1, rft-2, rfth-1, rga-1, rga-2, rga-3, rga-4, rga-5, rga-8, rgef-1, rgr-1,
rgs-1, rgs-4, rgs-5, rha-1, rha-2, rheb-1, rhy-1, rib-2, ribo-1, ric-19, ric-3, ric-7, rict-1, ril-1, ril-2, riok-1, rmd-1, rmd-2, rme-1, rme-2, rme-4, rme-8, rmh-2, rnf-1, rnf-121,
rnh-1.3, rnh-2, rnp-2, rnp-5, rnp-6, rnr-1, rocf-1, rod-1, rom-4, rom-5, romo-1, rop-1, row-1, rpa-1, rpa-2, rpac-19, rpap-2, rpb-10, rpb-11, rpb-12, rpb-2, rpb-3, rpb-4, rpb-5, rpb-6,
rpb-7, rpb-8, rpia-1, rpl-10a, rpl-10L, rpl-11.2, rpl-12, rpl-13, rpl-14, rpl-15, rpl-17, rpl-18, rpl-18A, rpl-19, rpl-21, rpl-22, rpl-23, rpl-23A.2, rpl-24, rpl-26, rpl-28, rpl-29, rpl-3, rpl-30, rpl-31,
rpl-32, rpl-34, rpl-35, rpl-35A, rpl-36, rpl-36A, rpl-37A, rpl-38, rpl-39, rpl-4, rpl-41.2, rpl-5, rpl-6, rpl-7, rpl-7A, rpl-8, rpl-9, rplp-0, rplp-2.2, rpn-1, rpn-10, rpn-11, rpn-12, rpn-2, rpn-3,
rpn-5, rpn-6.1, rpn-7, rpn-8, rpn-9, rpoa-1, rpom-1, rps-10, rps-11, rps-12, rps-13, rps-14, rps-15, rps-15A, rps-17, rps-18, rps-19, rps-2, rps-20, rps-21, rps-23, rps-24, rps-25, rps-26, rps-27,
rps-27A, rps-28, rps-29, rps-3, rps-3A, rps-4, rps-5, rps-6, rps-7, rps-8, rps-9, rpsa-1, rpt-1, rpt-2, rpt-3, rpt-4, rpt-6, rrf-2, rrf-3, rrp-1, rrsr-1, rsa-2, rsd-2, rsd-3, rsf-1,
rsl-24D1, rsp-1, rsp-2, rsp-3, rsp-5, rsp-6, rsp-7, rsp-8, rsr-1, rsr-2, rsu-1, rsy-1, rtcb-1, rtfo-1, rund-1, ruvb-1, ruvb-2, sacm-1L, saeg-2, sam-4, samp-1, sams-3, sams-4, samt-1, san-1,
saps-1, sar-1, sars-1, sars-2, sart-3, sas-4, sas-5, sas-6, sav-1, sax-1, sax-2, sax-7, sbp-1, sbt-1, scav-3, scav-6, scc-1, scc-2, scc-3, scl-2, scm-1, sco-1, scp-1, scpl-3, scyl-1,
sdc-1, sdc-2, sdc-3, sdha-1, sdha-2, sdhb-1, sdhd-1, sds-22, sdz-1, sdz-14, sdz-35, sec-12, sec-15, sec-16A.1, sec-16A.2, sec-22, sec-23, sec-24.1, sec-3, sec-31, sec-5, sec-61.A, sec-61.B, sec-61.G, sec-8,
seip-1, sek-3, sel-1, sel-10, sel-11, sel-12, sel-2, sel-5, sel-9, selt-1.1, sem-5, sep-1, serp-1.1, serp-1.2, set-1, set-16, set-17, set-2, set-21, set-26, set-4, set-8, set-9, sft-4, sftb-1,
sftb-2, sfxn-1.2, sfxn-5, sgn-1, sgo-1, sgt-1, shc-1, shpk-1, sid-3, simr-1, sin-3, sinh-1, sip-1, sir-2.1, sir-2.2, ska-1, ska-3, skih-2, skn-1, skpt-1, skr-1, skr-13, skr-16, skr-17, skr-19,
skr-3, skr-9, slc-25A32, slc-25A37, slc-25A42, slc-25A46, slc-30A5, slc-30A9, slc-46A, slc-9B.1, slc-9B.2, sld-2, slo-2, slrp-1, sly-1, sma-1, sma-2, sma-9, smc-3, smc-4, smc-5, smc-6, smcl-1, smcr-8, smd-1,
smg-1, smg-2, smg-5, smg-8, smg-9, smgl-1, smgl-2, smk-1, smn-1, smo-1, smr-1, sms-2, sms-3, smu-1, smu-2, sna-1, sna-2, snap-1, snb-1, snf-10, snf-5, snf-6, snfc-5, snpc-1.1, snpc-3.1,
snpc-3.4, snpc-4, snpn-1, snr-1, snr-2, snr-3, snr-4, snr-6, snrp-27, snrp-40.1, snt-2, snt-4, snu-23, snu-66, snx-1, snx-13, snx-3, snx-6, soc-2, sod-1, sod-2, sod-4, sop-2, sop-3, sor-3,
sorb-1, sorf-1, spas-1, spat-1, spat-2, spat-3, spc-1, spcs-1, spcs-2, spd-1, spd-2, spd-5, spdl-1, spds-1, spe-17, spe-39, spe-45, spe-46, spe-48, spe-6, spe-8, spe-9, spg-7, sph-1, spk-1,
spn-4, spp-13, spp-3, spp-8, spr-1, spr-2, spr-3, spr-4, spt-16, spt-5, sptf-2, sptf-3, sqd-1, sqrd-1, sqst-1, sqv-1, sqv-3, sqv-6, sqv-8, sra-30, srab-25, srab-4, srb-8, srbc-20, srbc-3,
srbc-58, srbc-65, srd-35, srd-4, srd-44, sre-23, sre-43, sre-44, sre-53, srg-51, srh-100, srh-138, srh-16, srh-185, srh-2, srh-220, srh-237, srh-269, srh-289, srh-290, srh-34, srh-36, srh-76, srh-87, srh-89,
sri-32, sri-33, sri-36, sri-38, sri-5, sri-67, srm-1, srm-3, srp-1, srp-7, srp-8, SRP54, srpa-68, srpa-72, srr-10, srsx-37, srt-13, srt-16, srt-27, srt-28, srt-29, srt-31, srt-42, srt-44, srt-47,
srt-48, srt-49, sru-48, sru-9, srv-1, srv-11, srv-14, srv-15, srv-16, srw-115, srw-129, srw-136, srw-41, srw-61, srw-63, srx-21, srx-28, srx-68, srx-7, srz-29, srz-31, srz-58, srz-59, srz-62, srz-97,
ssb-1, ssl-1, ssu-2, ssup-72, sta-1, stam-1, stau-1, stc-1, stdh-1, sti-1, stip-1, stl-1, stn-1, stn-2, sto-4, str-12, str-148, str-200, str-61, str-68, str-7, strl-1, strm-1, stt-3, such-1,
sucl-1, suco-1, suds-3, sue-1, suf-1, sup-1, sup-10, sup-17, sup-35, sup-46, sup-9, supr-1, sur-2, sur-7, sut-1, swan-1, swd-2.2, swp-1, sws-1, swsn-1, swsn-2.2, swsn-3, swsn-6, swsn-9, swt-4,
swt-6, syd-2, syf-1, syf-2, syg-2, sygl-1, sym-3, sym-4, symk-1, syp-1, syp-2, syp-3, syp-4, syp-5, syp-6, sys-1, syx-16, syx-5, szy-20, szy-4, taap-1, tads-1, taf-10, taf-11.1, taf-11.2,
taf-11.3, taf-12, taf-3, taf-4, taf-6.2, taf-7.2, taf-8, tag-115, tag-123, tag-124, tag-151, tag-266, tag-267, tag-273, tag-280, tag-281, tag-30, tag-322, tag-325, tag-335, tag-340, tag-342, tag-343, tag-353, tag-51,
tag-52, tag-65, tag-72, tag-77, talp-3, tank-1, tap-1, tars-1, tasp-1, tat-4, tatn-1, tax-6, tba-2, tba-4, tba-7, tbb-1, tbb-2, tbc-1, tbc-11, tbc-14, tbc-20, tbc-3, tbc-6, tbc-9, tbcb-1,
tbck-1, tbg-1, tbx-40, tcab-1, tcer-1, tct-1, tctn-1, tdp-1, teg-1, teg-4, tent-5, tfg-1, tftc-1, tgn-38, tgt-1, thk-1, thoc-2, thoc-3, thoc-5, thoc-7, tiar-1, tiar-2, tig-2, tim-1, timm-17B.1,
timm-23, timp-1, tin-13, tin-44, tin-9.1, tin-9.2, tipn-1, tir-1, tkt-1, tlf-1, tln-1, tmbi-4, tmed-1, tmed-10, tmed-3, tmem-107, tmem-131, tmem-258, tni-3, tnt-2, toc-1, toca-1, toca-2, toe-1, toe-2,
tofu-1, tofu-6, tofu-7, tom-1, tomm-20, tomm-7, tomm-70, top-2, tor-1, tos-1, tost-1, tpk-1, tpp-2, tpra-1, tps-1, tra-1, tra-3, tra-4, tram-1, trap-1, trap-2, trap-3, trap-4, trcs-1, tre-1,
trm-1, trm-2A, trpp-10, trpp-4, trpp-6, trpp-9, trr-1, trxr-1, try-3, try-5, tsen-34, tsfm-1, tsn-1, tsp-12, tsp-21, ttb-1, ttc-37, ttc-4, ttc-7, ttll-4, ttll-5, ttm-1, ttr-23, ttr-37, ttr-53,
ttx-7, tub-2, tufm-1, tufm-2, twf-2, twk-10, twk-13, twk-21, twk-45, twk-5, txbp-3, txdc-9, txt-14, txt-19, tyr-3, tyr-6, tyra-2, uaf-2, uba-1, uba-2, uba-5, ubc-12, ubc-18, ubc-19, ubc-20,
ubc-21, ubc-22, ubc-23, ubc-25, ubc-3, ubc-6, ubc-7, ubc-9, ubh-4, ubl-5, ubq-1, ubq-2, ubql-1, ubr-4, ubr-5, ubxn-1, ubxn-2, ubxn-3, ubxn-4, ubxn-6, ucp-4, ucr-1, ucr-2.1, ucr-2.2, uda-1,
uev-1, ufbp-1, ufc-1, ufd-1, ufd-2, ufd-3, ufm-1, uggt-1, uggt-2, ugt-10, ugt-12, ugt-18, ugt-20, ugt-22, ugt-26, ugt-40, ugt-44, ugt-47, ugt-5, ugt-50, ugt-58, ugt-62, ugt-64, ugtp-1, ule-2,
umps-1, unc-103, unc-108, unc-11, unc-112, unc-115, unc-116, unc-132, unc-14, unc-16, unc-18, unc-23, unc-31, unc-33, unc-36, unc-37, unc-38, unc-40, unc-42, unc-45, unc-49, unc-50, unc-59, unc-60, unc-61,
unc-62, unc-69, unc-70, unc-73, unc-76, unc-78, unc-80, unc-85, unc-94, ung-1, unk-1, upp-1, uri-1, urm-1, usip-1, uso-1, usp-14, usp-3, usp-33, usp-39, usp-46, usp-48, usp-5, utp-20, utx-1,
uvs-1, vab-10, vamp-8, vars-1, vbh-1, vdac-1, ver-3, vgln-1, vglu-2, vha-1, vha-10, vha-12, vha-13, vha-14, vha-15, vha-16, vha-17, vha-18, vha-19, vha-7, vha-8, vha-9, vhp-1, vig-1, viln-1,
viro-2, vit-5, vit-6, vnut-1, vpr-1, vps-15, vps-18, vps-2, vps-24, vps-25, vps-26, vps-28, vps-32.1, vps-33.1, vps-33.2, vps-35, vps-37, vps-39, vps-4, vps-45, vps-50, vps-51, vps-60, vrk-1, vrp-1,
vti-1, vwa-8, wago-4, wah-1, wapl-1, warf-1, wdfy-3, wdr-20, wdr-23, wdr-46, wdr-48, wdr-5.3, wee-1.3, wht-2, wht-3, wht-7, wip-1, wrb-1, wrm-1, wrt-3, wts-1, wve-1, wwp-1, xbp-1, xdh-1,
xnd-1, xnp-1, xpa-1, xpb-1, xpo-1, xpo-2, xpo-3, xrep-4, xrn-2, Y54G9A.7, Y73E7A.6, Y74C10AM.1, yars-2, yif-1, ymel-1, zak-1, zen-4, zfp-1, zfp-3, zhit-1, zhit-3, zhp-2, zhp-3, zig-7, zip-1,
zip-10, zip-11, zip-12, zip-2, zip-3, zip-4, zip-9, zipt-11, zipt-2.3, zipt-2.4, zipt-7.1, zipt-7.2, zipt-9, znf-207, znf-598, znfx-1, zoo-1, ztf-13, ztf-17, ztf-18, ztf-23, ztf-27, ztf-28, ztf-3, ztf-7,
ztf-9, zwl-1, zyg-1, zyg-8, zyg-9, zyx-1
